Organism: Drosophila melanogaster
Source: Alliance of Genome Resources curated wild-type expression

Genes expressed here (12):
- nAChRbeta1 (nicotinic Acetylcholine Receptor beta1): (adult stage, RT-PCR) PMID:22137471
- gcm (glial cells missing): (third instar larval stage, in situ reporter) PMID:16242405; (third instar larval stage, in situ reporter) PMID:15673571
- ap (apterous): (adult stage, in situ reporter) PMID:18403201; (adult stage, in situ reporter) PMID:23454478; 1 more
- Rdl (Resistant to dieldrin): (adult stage, in situ reporter) PMID:18464935; (adult stage, in situ reporter) PMID:23454478
- VAChT (Vesicular acetylcholine transporter): (adult stage, immunohistochemistry) PMID:18464935
- dac (dachshund): (adult stage, immunohistochemistry) PMID:23454478
- mbl (muscleblind): (third instar larval stage, in situ reporter) PMID:30746474
- bsh (brain-specific homeobox): (pupal stage P7, in situ reporter) PMID:23454478; (pharate adult stage P8, in situ reporter) PMID:23454478; 4 more
- nAChRalpha5 (nicotinic Acetylcholine Receptor alpha5): (adult stage, RT-PCR) PMID:22137471
- nAChRalpha4 (nicotinic Acetylcholine Receptor alpha4): (adult stage, RT-PCR) PMID:22137471
- nAChRalpha7 (nicotinic Acetylcholine Receptor alpha7): (adult stage, RT-PCR) PMID:22137471
- ChAT (Choline acetyltransferase): (adult stage, RT-PCR) PMID:22137471

Structure: lamina monopolar neuron L4
A lamina monopolar neuron that arborizes in the proximal lamina, forms a spreading arbor in medulla layer M2 and a small terminal arbor in M4-M5 that penetrates adjacent columns (Fischbach and Dittrich, 1989; Takemura et al., 2008; Takemura et al., 2011). In the medulla it forms presynaptic terminals in both M2 and M4-M5 with transmedullary neuron Tm2; three L4 neurons, one from the parent column and two from the posterior ones contact the same Tm2 neuron (Takemura et al., 2008; Takemura et al., 2011). It seems to be capable of both cholinergic and GABAergic neurotransmission.
Identifier: FBbt:00003722
Synonyms: L4; monopolar laminar cell L4; monopolar laminar cell L4x; monopolar laminar cell L4y
Parent terms: is a lamina monopolar neuron; is a adult cholinergic neuron; is a adult GABAergic neuron
